Organism: Homo sapiens
Source: miEAA, GO Annotations indirect mature

microRNAs (675):
hsa-miR-342-5p, hsa-miR-324-3p, hsa-miR-4758-5p, hsa-miR-150-3p, hsa-miR-18a-3p, hsa-miR-4722-5p, hsa-miR-211-3p, hsa-miR-6843-3p, hsa-miR-320a-3p, hsa-miR-6755-5p, hsa-miR-214-5p, hsa-miR-6073, hsa-miR-1343-5p, hsa-miR-6125, hsa-miR-877-3p, hsa-miR-665, hsa-miR-6848-3p, hsa-miR-3689c, hsa-miR-3672, hsa-miR-106a-5p, hsa-miR-4753-5p, hsa-miR-324-5p, hsa-miR-4665-5p, hsa-miR-4795-5p, hsa-miR-764,
hsa-miR-3165, hsa-miR-1238-5p, hsa-miR-155-3p, hsa-miR-3529-3p, hsa-miR-6829-5p, hsa-miR-6837-3p, hsa-miR-15a-5p, hsa-miR-215-5p, hsa-miR-5001-5p, hsa-miR-519a-3p, hsa-miR-218-5p, hsa-miR-3689d, hsa-miR-6749-3p, hsa-miR-126-3p, hsa-miR-4453, hsa-miR-331-3p, hsa-miR-1225-3p, hsa-miR-3650, hsa-miR-4438, hsa-miR-222-3p, hsa-miR-590-3p, hsa-miR-638, hsa-miR-6772-5p, hsa-miR-7-1-3p, hsa-miR-1233-5p,
hsa-miR-6727-5p, hsa-miR-4723-5p, hsa-miR-16-5p, hsa-miR-320b, hsa-miR-5587-3p, hsa-miR-4525, hsa-miR-195-3p, hsa-miR-4446-3p, hsa-miR-1972, hsa-miR-181c-5p, hsa-miR-150-5p, hsa-miR-2113, hsa-miR-125b-1-3p, hsa-miR-24-1-5p, hsa-miR-582-5p, hsa-miR-199a-3p, hsa-miR-1252-3p, hsa-miR-4641, hsa-miR-5585-5p, hsa-miR-210-3p, hsa-miR-6754-5p, hsa-miR-375-3p, hsa-miR-4736, hsa-miR-5698, hsa-miR-6882-3p,
hsa-miR-4787-5p, hsa-miR-548w, hsa-miR-329-3p, hsa-miR-30b-5p, hsa-miR-3613-3p, hsa-let-7e-5p, hsa-miR-141-3p, hsa-miR-545-5p, hsa-miR-22-3p, hsa-miR-6767-3p, hsa-miR-185-5p, hsa-miR-5572, hsa-miR-450b-5p, hsa-miR-4779, hsa-miR-6864-3p, hsa-miR-937-5p, hsa-miR-367-3p, hsa-miR-2276-5p, hsa-miR-4434, hsa-miR-6885-3p, hsa-miR-3975, hsa-miR-6733-5p, hsa-miR-140-3p, hsa-miR-887-5p, hsa-miR-7111-5p,
hsa-miR-3132, hsa-miR-6883-5p, hsa-miR-6849-5p, hsa-miR-4638-5p, hsa-miR-548b-3p, hsa-miR-26a-5p, hsa-miR-30c-2-3p, hsa-miR-1208, hsa-miR-182-5p, hsa-miR-495-3p, hsa-miR-17-5p, hsa-miR-6779-5p, hsa-miR-4441, hsa-miR-5004-5p, hsa-miR-449b-5p, hsa-miR-23b-3p, hsa-miR-6504-3p, hsa-miR-6747-3p, hsa-miR-1273h-3p, hsa-miR-8485, hsa-miR-1304-5p, hsa-miR-7161-3p, hsa-miR-5688, hsa-miR-217-5p, hsa-miR-574-3p,
hsa-miR-5010-5p, hsa-miR-1296-3p, hsa-miR-28-5p, hsa-miR-6756-5p, hsa-miR-573, hsa-miR-26b-5p, hsa-miR-4794, hsa-miR-132-3p, hsa-miR-6499-3p, hsa-miR-548y, hsa-miR-4756-5p, hsa-miR-6818-5p, hsa-miR-34a-3p, hsa-miR-3652, hsa-miR-6801-3p, hsa-miR-4739, hsa-miR-6805-5p, hsa-miR-6885-5p, hsa-miR-2115-3p, hsa-miR-330-3p, hsa-miR-548at-5p, hsa-miR-936, hsa-miR-1915-3p, hsa-miR-149-5p, hsa-miR-1305,
hsa-miR-3922-5p, hsa-miR-147b-3p, hsa-miR-193b-5p, hsa-miR-555, hsa-miR-149-3p, hsa-miR-519c-3p, hsa-miR-1976, hsa-miR-300, hsa-miR-6825-5p, hsa-miR-5003-3p, hsa-miR-3662, hsa-miR-1301-3p, hsa-miR-548ay-5p, hsa-miR-7977, hsa-miR-6803-5p, hsa-miR-6788-5p, hsa-miR-3934-3p, hsa-miR-6780a-5p, hsa-miR-548as-3p, hsa-miR-412-3p, hsa-miR-603, hsa-let-7a-2-3p, hsa-miR-7154-3p, hsa-miR-4695-3p, hsa-miR-1249-5p,
hsa-miR-6129, hsa-miR-16-2-3p, hsa-miR-1275, hsa-miR-548ad-5p, hsa-miR-4717-3p, hsa-miR-4493, hsa-miR-2110, hsa-miR-6891-5p, hsa-miR-4662a-3p, hsa-miR-3150a-3p, hsa-miR-30d-5p, hsa-miR-98-5p, hsa-miR-3609, hsa-miR-6785-5p, hsa-miR-548t-3p, hsa-miR-92a-1-5p, hsa-miR-4524a-3p, hsa-miR-20a-3p, hsa-miR-222-5p, hsa-miR-7150, hsa-miR-26a-1-3p, hsa-miR-4426, hsa-miR-8062, hsa-miR-6829-3p, hsa-miR-372-5p,
hsa-miR-6791-3p, hsa-miR-3936, hsa-miR-548as-5p, hsa-miR-429, hsa-miR-194-3p, hsa-miR-141-5p, hsa-miR-8071, hsa-miR-6133, hsa-miR-373-3p, hsa-miR-3185, hsa-miR-340-5p, hsa-let-7f-5p, hsa-miR-766-3p, hsa-miR-4671-5p, hsa-miR-6080, hsa-miR-3622a-3p, hsa-miR-140-5p, hsa-miR-92b-3p, hsa-miR-6735-5p, hsa-miR-4726-3p, hsa-miR-6765-5p, hsa-miR-4510, hsa-miR-378a-5p, hsa-miR-934, hsa-miR-4271,
hsa-miR-1184, hsa-miR-30a-5p, hsa-miR-374c-5p, hsa-miR-6834-3p, hsa-miR-192-5p, hsa-miR-7-2-3p, hsa-miR-6868-5p, hsa-miR-196a-5p, hsa-miR-3153, hsa-miR-199b-3p, hsa-miR-30e-5p, hsa-miR-6134, hsa-miR-128-3p, hsa-miR-3129-5p, hsa-miR-197-5p, hsa-miR-199b-5p, hsa-miR-3116, hsa-miR-28-3p, hsa-miR-6890-3p, hsa-miR-6515-3p, hsa-miR-378a-3p, hsa-miR-3622b-3p, hsa-miR-8085, hsa-miR-6127, hsa-miR-181a-5p,
hsa-miR-5586-3p, hsa-miR-125a-3p, hsa-miR-6835-5p, hsa-miR-7151-3p, hsa-miR-122-5p, hsa-miR-4659b-3p, hsa-miR-4697-3p, hsa-miR-4465, hsa-miR-6892-3p, hsa-miR-4725-3p, hsa-miR-31-5p, hsa-miR-371b-5p, hsa-miR-423-5p, hsa-miR-10a-5p, hsa-miR-595, hsa-miR-548ae-5p, hsa-miR-6823-5p, hsa-miR-4531, hsa-let-7b-5p, hsa-miR-1245a, hsa-miR-5197-3p, hsa-miR-6512-3p, hsa-miR-548c-5p, hsa-miR-377-3p, hsa-miR-648,
hsa-miR-199a-5p, hsa-miR-1288-5p, hsa-miR-371a-5p, hsa-miR-615-3p, hsa-miR-335-3p, hsa-miR-133a-3p, hsa-miR-759, hsa-miR-200a-3p, hsa-miR-373-5p, hsa-miR-4538, hsa-miR-3679-3p, hsa-miR-4430, hsa-miR-6760-3p, hsa-miR-8077, hsa-miR-186-5p, hsa-miR-4523, hsa-miR-559, hsa-miR-1228-3p, hsa-miR-3684, hsa-miR-4756-3p, hsa-miR-6894-5p, hsa-miR-548am-5p, hsa-miR-4659a-3p, hsa-miR-2467-5p, hsa-miR-187-3p,
hsa-miR-2355-5p, hsa-miR-1304-3p, hsa-miR-622, hsa-miR-6763-5p, hsa-miR-493-3p, hsa-miR-5702, hsa-miR-4771, hsa-miR-4668-5p, hsa-miR-548au-5p, hsa-miR-7156-3p, hsa-miR-4481, hsa-miR-670-5p, hsa-miR-320c, hsa-miR-504-5p, hsa-miR-1915-5p, hsa-miR-1251-3p, hsa-miR-6795-5p, hsa-miR-640, hsa-miR-6851-5p, hsa-miR-5196-3p, hsa-miR-6870-5p, hsa-miR-6884-5p, hsa-miR-5681a, hsa-miR-520c-3p, hsa-miR-194-5p,
hsa-miR-6848-5p, hsa-miR-6819-5p, hsa-miR-183-5p, hsa-miR-509-3p, hsa-miR-3065-5p, hsa-miR-508-5p, hsa-miR-5010-3p, hsa-miR-612, hsa-miR-1229-5p, hsa-miR-874-3p, hsa-miR-19b-3p, hsa-miR-130b-3p, hsa-miR-107, hsa-miR-125a-5p, hsa-miR-5693, hsa-miR-519d-3p, hsa-miR-4755-3p, hsa-miR-4270, hsa-miR-25-3p, hsa-miR-4650-5p, hsa-miR-30c-5p, hsa-miR-5006-5p, hsa-miR-6882-5p, hsa-miR-548n, hsa-miR-498-5p,
hsa-miR-6786-5p, hsa-miR-8079, hsa-miR-382-5p, hsa-miR-6881-3p, hsa-miR-558, hsa-miR-660-3p, hsa-miR-4775, hsa-miR-6783-5p, hsa-miR-6792-3p, hsa-miR-548ax, hsa-miR-4524b-3p, hsa-miR-18a-5p, hsa-miR-1255a, hsa-miR-3166, hsa-miR-4447, hsa-miR-181b-5p, hsa-miR-4729, hsa-miR-6849-3p, hsa-miR-24-3p, hsa-miR-1247-3p, hsa-miR-6840-3p, hsa-miR-15b-5p, hsa-miR-1224-3p, hsa-miR-19a-3p, hsa-miR-6810-3p,
hsa-miR-744-3p, hsa-miR-518c-3p, hsa-miR-4722-3p, hsa-miR-155-5p, hsa-miR-4715-3p, hsa-miR-548ap-5p, hsa-miR-7114-3p, hsa-miR-4704-3p, hsa-miR-335-5p, hsa-miR-6880-5p, hsa-miR-1307-3p, hsa-miR-6727-3p, hsa-miR-6855-5p, hsa-miR-6790-3p, hsa-miR-548o-5p, hsa-miR-504-3p, hsa-miR-6879-5p, hsa-miR-345-3p, hsa-miR-543, hsa-miR-1281, hsa-miR-3941, hsa-miR-493-5p, hsa-miR-4306, hsa-miR-4469, hsa-miR-567,
hsa-miR-4433b-3p, hsa-miR-548ar-5p, hsa-miR-4632-5p, hsa-miR-6836-3p, hsa-miR-4328, hsa-miR-6754-3p, hsa-miR-1226-3p, hsa-miR-6731-5p, hsa-miR-548bb-5p, hsa-miR-548ab, hsa-miR-136-5p, hsa-miR-548at-3p, hsa-miR-296-3p, hsa-miR-214-3p, hsa-miR-421, hsa-miR-4474-5p, hsa-miR-548b-5p, hsa-miR-7110-5p, hsa-miR-423-3p, hsa-miR-6732-5p, hsa-miR-7108-3p, hsa-miR-5701, hsa-miR-103a-3p, hsa-miR-3655, hsa-miR-513b-3p,
hsa-miR-193b-3p, hsa-miR-608, hsa-miR-4286, hsa-miR-5571-5p, hsa-miR-92a-3p, hsa-miR-3681-5p, hsa-miR-762, hsa-miR-625-5p, hsa-miR-6842-5p, hsa-miR-6760-5p, hsa-miR-4728-5p, hsa-miR-766-5p, hsa-miR-600, hsa-miR-6780b-5p, hsa-miR-9-5p, hsa-miR-454-3p, hsa-miR-519b-3p, hsa-miR-4721, hsa-miR-4745-5p, hsa-miR-4290, hsa-miR-6869-5p, hsa-miR-383-3p, hsa-miR-92a-2-5p, hsa-miR-6875-3p, hsa-miR-4644,
hsa-miR-6744-5p, hsa-miR-7847-3p, hsa-miR-27a-3p, hsa-miR-6130, hsa-miR-548aw, hsa-miR-1233-3p, hsa-miR-548a-5p, hsa-miR-6747-5p, hsa-miR-642a-5p, hsa-miR-5003-5p, hsa-miR-4796-3p, hsa-miR-153-3p, hsa-miR-1264, hsa-miR-6887-5p, hsa-miR-6722-3p, hsa-let-7c-5p, hsa-miR-1321, hsa-miR-4433b-5p, hsa-miR-663a, hsa-miR-130b-5p, hsa-miR-4487, hsa-miR-24-2-5p, hsa-miR-4428, hsa-miR-223-3p, hsa-miR-204-5p,
hsa-miR-6807-5p, hsa-miR-548ao-5p, hsa-miR-4725-5p, hsa-miR-518a-5p, hsa-miR-1273h-5p, hsa-miR-4489, hsa-miR-3912-5p, hsa-miR-362-3p, hsa-miR-769-5p, hsa-miR-203a-5p, hsa-miR-32-5p, hsa-miR-383-5p, hsa-miR-3163, hsa-miR-5689, hsa-miR-4516, hsa-miR-7843-5p, hsa-miR-6737-5p, hsa-let-7g-3p, hsa-miR-4319, hsa-miR-10b-5p, hsa-miR-4498, hsa-miR-411-3p, hsa-miR-5011-3p, hsa-miR-548j-5p, hsa-miR-524-5p,
hsa-miR-548ak, hsa-miR-216a-5p, hsa-miR-4750-3p, hsa-miR-6751-5p, hsa-miR-6131, hsa-miR-17-3p, hsa-miR-4666b, hsa-miR-1255b-5p, hsa-miR-101-3p, hsa-miR-3115, hsa-miR-548i, hsa-miR-4732-3p, hsa-miR-7849-3p, hsa-miR-3127-5p, hsa-miR-5703, hsa-miR-4262, hsa-miR-1909-3p, hsa-miR-5197-5p, hsa-miR-142-5p, hsa-miR-151a-5p, hsa-miR-221-3p, hsa-miR-3934-5p, hsa-miR-505-5p, hsa-miR-548aa, hsa-miR-29c-3p,
hsa-miR-379-3p, hsa-miR-106b-5p, hsa-miR-655-3p, hsa-miR-1227-3p, hsa-miR-328-5p, hsa-miR-133b, hsa-miR-4512, hsa-miR-6721-5p, hsa-miR-1207-5p, hsa-miR-448, hsa-miR-1182, hsa-miR-6762-5p, hsa-miR-197-3p, hsa-miR-4786-5p, hsa-miR-4436b-3p, hsa-miR-3135b, hsa-miR-125b-5p, hsa-miR-769-3p, hsa-miR-6778-3p, hsa-miR-4472, hsa-miR-320d, hsa-miR-181d-5p, hsa-miR-495-5p, hsa-miR-548ah-5p, hsa-miR-744-5p,
hsa-miR-6766-5p, hsa-miR-548h-5p, hsa-miR-4279, hsa-miR-4325, hsa-miR-484, hsa-miR-939-5p, hsa-miR-5047, hsa-miR-4686, hsa-miR-4281, hsa-miR-1470, hsa-miR-363-3p, hsa-miR-1292-3p, hsa-miR-20b-5p, hsa-miR-34a-5p, hsa-miR-124-3p, hsa-miR-526b-3p, hsa-miR-2861, hsa-miR-3616-5p, hsa-miR-6846-5p, hsa-miR-548aq-5p, hsa-miR-4284, hsa-miR-3940-5p, hsa-miR-8084, hsa-miR-676-5p, hsa-miR-200b-3p,
hsa-miR-548e-5p, hsa-miR-624-3p, hsa-miR-3621, hsa-miR-4485-5p, hsa-miR-6841-5p, hsa-miR-20a-5p, hsa-miR-6845-5p, hsa-miR-548d-5p, hsa-miR-143-5p, hsa-miR-5193, hsa-miR-6771-3p, hsa-miR-4492, hsa-miR-6798-5p, hsa-miR-6808-5p, hsa-miR-205-5p, hsa-miR-6752-5p, hsa-miR-3924, hsa-miR-3663-5p, hsa-miR-5589-3p, hsa-miR-3175, hsa-miR-6821-3p, hsa-miR-1285-3p, hsa-miR-374a-5p, hsa-miR-3919, hsa-miR-605-5p,
hsa-miR-185-3p, hsa-miR-3173-3p, hsa-miR-496, hsa-miR-1260b, hsa-miR-6778-5p, hsa-miR-4695-5p, hsa-miR-3160-3p, hsa-miR-4667-3p, hsa-miR-4276, hsa-miR-765, hsa-miR-520d-5p, hsa-miR-129-5p, hsa-miR-3689b-3p, hsa-miR-193a-3p, hsa-miR-3944-5p, hsa-miR-6867-5p, hsa-miR-4662b, hsa-miR-561-5p, hsa-miR-527, hsa-miR-3689a-3p, hsa-miR-93-5p, hsa-miR-4318, hsa-miR-432-3p, hsa-miR-138-5p, hsa-miR-4647,
hsa-miR-491-5p, hsa-miR-1297, hsa-miR-6739-5p, hsa-miR-486-3p, hsa-miR-3943, hsa-miR-6764-5p, hsa-miR-664a-5p, hsa-miR-4762-5p, hsa-miR-6812-5p, hsa-miR-616-5p, hsa-miR-2276-3p, hsa-miR-361-3p, hsa-miR-4763-3p, hsa-miR-5680, hsa-miR-30c-1-3p, hsa-miR-548ap-3p, hsa-miR-4691-5p, hsa-miR-574-5p, hsa-miR-6720-5p, hsa-miR-193a-5p, hsa-miR-3157-3p, hsa-miR-3188, hsa-miR-4651, hsa-miR-195-5p, hsa-miR-200c-3p,
hsa-miR-3686, hsa-miR-6741-3p, hsa-miR-3170, hsa-miR-6797-5p, hsa-miR-1306-5p, hsa-let-7c-3p, hsa-miR-297, hsa-miR-548ay-3p, hsa-miR-4746-3p, hsa-miR-137-3p, hsa-miR-4646-3p, hsa-miR-30a-3p, hsa-miR-4668-3p, hsa-miR-7109-5p, hsa-miR-7703, hsa-miR-485-5p, hsa-miR-1180-5p, hsa-miR-449a, hsa-miR-4429, hsa-miR-6765-3p, hsa-miR-629-5p, hsa-miR-6799-5p, hsa-miR-4682, hsa-miR-760, hsa-miR-30b-3p

microRNA set: intrinsic apoptotic signaling pathway in response to DNA damage by p53 class mediator (GO:0042771)
